Organism: Rattus norvegicus
Source: Gene Ontology annotations
Aspect: biological process
Evidence codes: IDA direct assay; IMP mutant phenotype; ISO sequence orthology

Genes annotated directly (3):
- Cyp1b1 (cytochrome P450, family 1, subfamily b, polypeptide 1): involved in, IMP PMID:24025706
- Gstt1 (glutathione S-transferase theta 1): involved in, IDA PMID:11453994
- Trex1 (three prime repair exonuclease 1): acts upstream of or within, ISO

Further genes annotated to more specific terms (11):
Aicda, Apobec1, Apobec3, Cdadc1, Exosc3, Exosc4, Exosc5, Exosc6, Parp1, Parp2, Parp3

GO term: DNA modification
The covalent alteration of one or more nucleotide sites in DNA, resulting in a change in its properties.
Identifier: GO:0006304
Parent terms: is a DNA metabolic process; is a macromolecule modification
Child terms with annotated genes: DNA ADP-ribosylation (3); DNA deamination (8)
